microRNA set: TMEM150A
Species: Homo sapiens
Database: miEAA, NPInter mature

microRNAs (6):
hsa-miR-129-5p hsa-miR-200b-5p hsa-miR-200c-3p hsa-miR-371a-3p hsa-miR-382-5p hsa-miR-429
